GO term: positive regulation of blood coagulation
Species: Bos taurus
Database: Gene Ontology annotations
Description: Any process that activates or increases the frequency, rate or extent of blood coagulation.
Identifier: GO:0030194
Synonyms: up regulation of blood coagulation; up-regulation of blood coagulation; upregulation of blood coagulation
Parent terms: is a regulation of blood coagulation; is a positive regulation of coagulation; is a positive regulation of wound healing; is a positive regulation of hemostasis
Regulates: positively regulates blood coagulation
Child terms with annotated genes: negative regulation of fibrinolysis (4)
Aspect: biological process
Evidence codes: IBA biological aspect of ancestor; IDA direct assay; IEA electronic annotation; ISS sequence or structural similarity

Genes annotated directly (2):
- F2 (coagulation factor II, thrombin): involved in, IDA PMID:6282863; IBA
- F2R (coagulation factor II thrombin receptor): involved in, ISS; IBA; IEA

Genes annotated directly: involved in, IEA (7):
- EMILIN2 (elastin microfibril interfacer 2)
- ENPP4 (ectonucleotide pyrophosphatase/phosphodiesterase 4)
- F12 (coagulation factor XII)
- HPSE (heparanase)
- NFE2L2 (NFE2 like bZIP transcription factor 2)
- PRDX2 (peroxiredoxin 2)
- ST3GAL4 (ST3 beta-galactoside alpha-2,3-sialyltransferase 4)

Further genes annotated to more specific terms (4):
APOH HRG SERPINF2 THBS1
